EWSR1 (EWS RNA binding protein 1)
Homo sapiens, TransmiR v3, ChIP-seq

Level 1: binding at a predicted promoter (32):
hsa-mir-1244-3, hsa-mir-5699, hsa-mir-1296, hsa-mir-3648-1, hsa-mir-6724-3, hsa-mir-6724-1, hsa-mir-4645, hsa-mir-1243, hsa-mir-1284, hsa-mir-5190, hsa-mir-3117, hsa-mir-570, hsa-mir-6508, hsa-mir-1305, hsa-mir-619, hsa-mir-151a, hsa-mir-1265, hsa-mir-582, hsa-mir-6862-2, hsa-mir-12136, hsa-mir-4526, hsa-mir-1297, hsa-mir-4282, hsa-mir-28, hsa-mir-4288,
hsa-mir-1972-1, hsa-mir-1257, hsa-mir-8071-1, hsa-mir-4265, hsa-mir-6073, hsa-mir-10401, hsa-mir-8082

Level 2: binding at a promoter supported by high-throughput data (1):
hsa-mir-4485
